Organism: Homo sapiens
Source: Harmonizome dataset TargetScan Predicted Conserved microRNA Targets
Set type: microRNA
Association: target gene-microRNA associations predicted using conserved miRNA seed sequences
Measurement: association by computational motif search

Genes (297):
TNC, KDM5C, RETREG1, ATP1A3, PCM1, ERO1A, TASOR, H3-3A, SPATA6, SCG2, COA6, DUSP3, GMFB, PBX1, GARIN1B, PIP4P2, NUP210, LMOD1, ZFP62, MBNL2, APH1A, NIT1, NRIP1, MET, ERAP1,
DMAC1, C12orf76, CDK4, SLITRK5, ATG12, CLRN3, FASTKD2, TENM3, OTX1, SRGAP3, MAPK12, WFDC13, ZGPAT, MSR1, GAL3ST3, CLSPN, ATG16L1, EI24, WDR33, SEPHS2, FUT8, ADAM12, TAF11, VCP, RBBP5,
PRIM2, OAS2, MYCL, STOML1, NR2F6, RBM20, ACAD10, LIX1, CA12, RIMKLA, DIDO1, SRGAP2, FAM135B, TIMCC, PCDH19, STAT6, MUC20, UCN2, ADGRD1, MOB3B, SLU7, CPNE8, HMGA1, AQP9, ORMDL3,
TCEA1, SLC2A1, ZYG11B, NXPH3, RAD52, MIMS2, KCNH4, AGAP3, PBX2, RPL41, MAP3K2, PRKAB2, OSGIN2, ARFGAP2, CNOT4, KPNA6, SLC38A7, FGF11, TOPORS, ADNP, BAZ2A, SYNPO, POU6F1, C1orf116, CISD3,
NLN, DLG3, SAR1A, RPUSD3, FAM221B, CFAP263, SH2B3, SSBP3, AFG1L, GRIA4, CNR1, GRIK5, POM121, HOXB6, CD300A, SCAF1, MEOX1, POM121C, PAIP2B, PPM1K, SRGAP1, TCF7L1, SMCHD1, CHST15, CNRIP1,
DTX3L, ATF7, UBASH3B, UBQLN4, ARHGEF9, FIGN, TRNP1, MYRF, FBXW11, KNCN, RIMS3, TRAF6, LOC200726, LZTFL1, MAP4, SIX4, POGZ, GLYR1, SP6, NSD2, SULT4A1, KMT2D, PURA, HMGN2, DIP2B,
FBXO34, NCOR2, MID2, RPE, KDM7A, HPCAL4, BCLAF3, TNFRSF19, EIF4E3, PAPOLB, ITGA5, DNAJC6, PSD3, PI4KA, FAM234B, PIAS4, TSHZ1, DOK5, NRXN1, C11orf86, CDCP1, FBXO30, HMGA2, LRRC59, ARHGAP32,
ATXN7L3, P3H4, FBXL14, NXN, FRMD4A, IPO9, HNRNPU, RBM12, SH2D4A, LIN52, SLC6A4, NHERF2, DACT3, EIF3B, SHANK3, ADAMTS6, EIF6, TMEM245, FLVCR1, BTRC, UTY, AOPEP, VAPA, SERPINA5, FAAH,
EIF2S2, MAFB, DLG4, GTF2H5, CAPN6, STK40, CRELD1, SEPTIN3, SHISA5, SYNRG, TRAF3, PREB, LSM8, CYTH3, LGI2, BSN, TLN2, PIP4K2C, TSPAN5, AMOTL2, DPYSL2, PPP1R9B, HIP1R, FBXO41, PPP2R2C,
SPTBN1, PUM2, ZNF579, COL5A1, OVOL1, KPNA4, ZNF280C, FMN1, ISX, HAPLN1, CD248, GPR61, MPP2, CLPTM1, JPH4, PLEKHG1, LARP1, MTCL2, MAF, MEGF8, KCND1, RAB37, CCN2, QKI, FZD3,
NLK, RNF185, PALM2AKAP2, STAU1, ANTXR2, TFCP2L1, LHFPL2, MCTS1, ZER1, EIF4EBP2, TMOD2, HEYL, NMT1, MARCHF3, SNTB2, EYA3, FAM76A, QSER1, SH3PXD2A, CCND2, LRRC15, ZNHIT6, UNC5C, MARK4, CHIC1,
SLC35B4, TBC1D15, CHST3, RORA, NFAT5, GDF11, RCC2, RBMS2, TMEM178B, SOCS4, MAVS, RUNX1T1, EAF1, SCAI, CENPO, TNRC6B, ONECUT2, RBM8A, STK35, SMG1, TANC2, CYB561D1

Gene list: hsa-miR-198
Link: http://www.targetscan.org/cgi-bin/targetscan/vert_70/targetscan.cgi?mirg=hsa-miR-198
